Cation efflux protein transmembrane domain
Homo sapiens, Harmonizome dataset InterPro Predicted Protein Domain Annotations

Link: https://www.ebi.ac.uk/interpro/entry/IPR027469
Set type: protein domain
Association: protein-protein domain associations by sequence similarity to domain signatures
Measurement: association by computational motif search

Genes (10):
- SLC30A4 (solute carrier family 30 member 4)
- SLC30A10 (solute carrier family 30 member 10)
- SLC30A3 (solute carrier family 30 member 3)
- SLC30A7 (solute carrier family 30 member 7)
- SLC30A9 (solute carrier family 30 member 9)
- SLC30A2 (solute carrier family 30 member 2)
- SLC30A1 (solute carrier family 30 member 1)
- SLC30A5 (solute carrier family 30 member 5)
- SLC30A6 (solute carrier family 30 member 6)
- SLC30A8 (solute carrier family 30 member 8)
